GO term: oxidation-dependent protein catabolic process
Species: Gallus gallus
Database: Gene Ontology annotations
Description: The chemical reactions and pathways resulting in the breakdown of a protein or peptide by hydrolysis of its peptide bonds, initiated by the oxidation of one or more amino acid residues in the protein.
Identifier: GO:0070407
Synonyms: oxidation-dependent protein breakdown; oxidation-dependent protein catabolism; oxidation-dependent protein degradation; oxidation-dependent proteolysis; oxidized protein catabolic process
Parent terms: is a modification-dependent protein catabolic process
Aspect: biological process
Evidence codes: IEA electronic annotation

Genes annotated directly (1):
- LONP1 (lon peptidase 1, mitochondrial): involved in, IEA
